Organism: Rattus norvegicus
Source: Alliance of Genome Resources disease annotations
Evidence codes: IEA electronic annotation

Associated genes (1):
- Fancg: implicated via orthology, IEA based on FANCG (Hsa)

Disease: Fanconi anemia complementation group G
A Fanconi anemia that has material basis in homozygous or compound heterozygous mutation in the XRCC9 gene on chromosome 9p13.
Identifier: DOID:0111086
Synonyms: FANCG; FANCG-related disorder
Parent terms: is a monogenic disease; is a Fanconi anemia
